ABarappppp
Caenorhabditis elegans, Alliance of Genome Resources curated wild-type expression

embryonic cell

Identifier: WBbt:0006094
Parent terms: is a embryonic cell

Genes expressed here (2):
- egl-18 (Putative transcription factor egl-18): (Nematoda Life Stage, in situ reporter) PMID:11532911
- elt-6 (Transcription factor elt-6): (Nematoda Life Stage, in situ reporter) PMID:11532911
